Organism: Escherichia coli K-12
Source: Gene Ontology annotations
Aspect: biological process
Evidence codes: IDA direct assay; IMP mutant phenotype

Genes annotated directly (2):
- trmA: acts upstream of or within, IDA PMID:32597953
- truB: acts upstream of or within, IMP PMID:27849601

GO term: tRNA folding
The process of assisting in the folding of tRNAs into the correct tertiary structure.
Identifier: GO:0061818
Parent terms: is a RNA folding
